positive regulation of retrograde protein transport, ER to cytosol
Gallus gallus, Gene Ontology annotations

Any process that activates or increases the frequency, rate or extent of retrograde protein transport, ER to cytosol.

Identifier: GO:1904154
Synonyms: positive regulation of protein dislocation from ER; positive regulation of protein retrotranslocation from ER; positive regulation of retrograde protein transport, endoplasmic reticulum to cytosol; up regulation of protein dislocation from ER; up regulation of retrograde protein transport, endoplasmic reticulum to cytosol; up regulation of retrograde protein transport, ER to cytosol
Parent terms: is a positive regulation of protein transport; is a regulation of retrograde protein transport, ER to cytosol
Regulates: positively regulates retrograde protein transport, ER to cytosol
Aspect: biological process
Evidence codes: IEA electronic annotation

Genes annotated directly (2):
- EDEM1 (ER degradation enhancing alpha-mannosidase like protein 1): involved in, IEA
- EDEM2 (ER degradation enhancing alpha-mannosidase like protein 2): involved in, IEA
